# 10-Formyltetrahydrofolate

Organism: Homo sapiens
Source: Harmonizome dataset HMDB Metabolites of Enzymes
Set type: metabolite
Association: protein-metabolite associations by manual literature curation
Measurement: association by literature curation

Genes (9):
ATIC, MTHFD2, MTHFD2L, GART, MTFMT, MTHFD1, ALDH1L2, ALDH1L1, MTHFD1L

Link: http://www.hmdb.ca/metabolites/HMDB00972
